Gene list: GOMF_PHOSPHATIDYLINOSITOL_3_5_BISPHOSPHATE_PHOSPHATASE_ACTIVITY
Species: Mus musculus
Database: MSigDB 2026.2.Mm, GO molecular function
Description: phosphatidylinositol-3,5-bisphosphate phosphatase activity
Exact source: GO:0106018

Members (14):
Fig4, Inpp5e, Mtm1, Mtmr1, Mtmr14, Mtmr2, Mtmr3, Mtmr4, Mtmr6, Mtmr7, Ptprq, Sacm1l, Synj1, Synj2
